# alkylglycerone-phosphate synthase activity (GO:0008609)

Organism: Mus musculus
Source: miEAA, GO Annotations indirect mature

microRNAs (3):
mmu-miR-181a-5p, mmu-miR-425-5p, mmu-miR-582-3p
